# NONMMUG007233

Organism: Mus musculus
Source: miEAA, NPInter mature

microRNAs (8):
- mmu-miR-1962
- mmu-miR-7220-3p
- mmu-miR-144-3p
- mmu-miR-802-5p
- mmu-miR-98-5p
- mmu-miR-3064-5p
- mmu-miR-186-5p
- mmu-miR-485-5p
